Organism: Homo sapiens
Source: ChEA3, GTEx co-expression library
Content: the 300 genes whose expression follows the factor's most closely across GTEx samples

Co-expressed genes (300):
E2F5, ZBTB1, ATM, TRAF1, STX16, ZNF292, LENG8-AS1, GPR174, CLEC2D, MDM4, RBM12B, ZNF506, CEP44, PROX2, TTC14, FUBP1, ANKZF1, ZMYM6, PMS2P3, NUP210, MTF2, ZNF841, TRIM52, BTN2A2, PNISR,
OGT, TNFRSF13C, MED28, VPS13C, ZNF182, CTC1, LINC01473, P2RY10, OFD1, SRSF1, HLA-F-AS1, DUSP2, ZNF780B, ZNF76, EOLA2-DT, ZNF550, RBM5, ZRANB2, TIAL1, IKZF3, CD69, PHIP, GGA2, DCAF17, FAM111A,
RAD52, ZCCHC7, MAP4K1, LINC00115, MRNIP, TRMT10B, CD48, ALG13, RBM39, USP48, N4BP2L1, PAXBP1, EED, IRF3, CPSF6, TNRC6B, KHDC4, TAS2R20, NPAT, WDR59, CD40, INPP5B, LINC00426, CLK1, POLG2,
EPM2AIP1, TOP3B, LINC-PINT, SP140, ZNF808, NKTR, TNFRSF13B, ZNF678, PRPF3, RBM19, APOBEC3D, FAM193B, SETD5, WDR33, ZC3H12D, DMTF1, SLAMF7, IL21R, ZNF83, SLAMF6, ZNF767P, LINC00996, LINC01215, NSD3, CLEC17A,
AHSA2P, STAP1, U2SURP, ZNF514, BCL2, OGA, BTN3A3, INTS4, UHRF2, FNBP4, INVS, MS4A1, SLC35E2B, CIITA, INTS3, MATN1-AS1, RPAIN, POU2AF1, ZNF548, RHOH, LY75, ZNF594, LIG1, ANKRD10, WDFY4,
PNN, DDX17, AP4B1-AS1, CD70, ZNF785, DPH7, C8orf44, SPN, ZNF211, RAD51-AS1, HLA-DOA, PAX5, CD80, TMEM156, SUPT7L, GVINP1, SLAMF1, RBM6, PLEKHA2, THOC1, ZFP14, ANKRD49, CLUHP3, LY9, APOBEC3H,
AGAP6, CARD11, TIA1, DDX39B, NKAPP1, STAT2, ZNF90, AKAP17A, BTLA, HLA-DQA1, ZEB1-AS1, SPICE1, RICTOR, FCMR, BTN3A1, BTN3A2, GPCPD1, GATAD1, RSRP1, CTDSPL2, MITD1, THUMPD3-AS1, POGZ, RNMT, SKAP1,
ZCCHC8, UBXN7, CARINH, METTL3, CRTC2, ZNF445, PSMA3-AS1, MCOLN2, RBM33, ZNF318, CEP57, N4BP2L2, DENND4A, PIK3CD-AS2, RPL32P3, SAILR, ZNF227, PHF3, TMC8, CCNT2, GUSBP2, RAD54B, ZNF207, NSUN5P1, IQCB1,
PARP15, TYK2, NLRC3, ZNF160, PAN2, CD79A, BLK, CD226, HELZ, DIP2A, TRMT13, RUNX3, LRCH3, TLR10, NPHP3, TGIF2, PHC3, TMEM131L, ZNF141, POLM, ITGA4, CLECL1, ANGPTL6, RBM26, TNF,
SLFN13, SLC75A1, TAFAZZIN, ALMS1-IT1, PRPF39, TTC24, AMT, ATAD5, LPXN, WDR6, ZNF417, NEMP1, HNRNPA3, SIT1, NFKBIE, ZNF718, MYO1G, ACP6, RBMX, SRRM1, NFKB2, APOBEC3F, MSANTD2, WNT10A, SERPINB9,
MAP3K7, PIM2, CEP290, HLA-F, GCSAM, HLA-DQB1-AS1, CGGBP1, STK4, SLFN12L, FCRL5, NCOA3, PLEKHA8, PLCG2, PDCD1, EBI3, UBA7, AGO3, XRCC3, YEATS2, ZSCAN30, DNMT3A, CD27, IRF4, KRABD4, PARP14,
HMGN2, HLA-DRA, CARF, ZBTB37, EDEM1, EMSY, ZNF284, ARGLU1, MIR3142HG, FAM32A, FAM86B3P, RRN3P2, CREBZF, ZNF783, TAS2R5, ZNF736, SCARNA9, APOBEC3G, ZC3H11A, CLK2, PDE7A, SFMBT2, IFIH1, NPIPB5, ZBTB26

Transcription factor: ZBTB25 (zinc finger and BTB domain containing 25)
